Organism: Caenorhabditis elegans
Source: Gene Ontology annotations
Aspect: biological process
Evidence codes: IMP mutant phenotype

Genes annotated directly (1):
- mcm-7 (DNA replication licensing factor MCM7): involved in, IMP PMID:22249291

GO term: MCM complex assembly
The aggregation, arrangement and bonding together of a set of components to form an MCM complex, a hexameric protein complex required for the initiation and regulation of DNA replication.
Identifier: GO:0072689
Parent terms: is a protein-containing complex assembly
